Pulmonary Function
Homo sapiens, Harmonizome dataset DisGeNET Gene-Phenotype Associations

Link: https://www.disgenet.org/browser/0/1/0/C0231921
Set type: phenotype
Association: gene-phenotype associations curated from genetic association studies
Measurement: genetic association by data aggregation from genome-wide association and other genetic association studies

Genes (37):
ADAM19, ADGRG6, AGER, ARHGEF38, ARMC2, ASB1, CCDC38, CDC123, CFDP1, CHRNA3, DAAM2, FAM13A, GSTCD, HTR4, INTS12, KYAT3, LRMDA, LRP1, LY6G6D, MECOM, MFAP2, MICB, MMP15, NOTCH4, OR12D3,
OR5V1, PBX2, PPT2, PTCH1, RARB, SNRPF, SNRPN, THSD4, TNS1, WWOX, ZKSCAN3, ZSCAN31
